PMC6547541-13059 2019 1713 MOESM2 ESM.xlsx-Betw DN-Unnamed 42
Homo sapiens, Enrichr library Rummagene signatures

Study: PMC6547541
Set type: gene sets mined from supplementary tables of open-access papers
Resource: https://rummagene.com/

Labelled down (150):
- ETS1 (ETS proto-oncogene 1, transcription factor)
- F2RL1 (F2R like trypsin receptor 1)
- FZD2 (frizzled class receptor 2)
- GHSR (growth hormone secretagogue receptor)
- GLO1 (glyoxalase I)
- HAMP (hepcidin antimicrobial peptide)
- HAP1 (huntingtin associated protein 1)
- HEYL (hes related family bHLH transcription factor with YRPW motif like)
- HIF1A (hypoxia inducible factor 1 subunit alpha)
- HMG20B (high mobility group 20B)
- HNRNPC (heterogeneous nuclear ribonucleoprotein C)
- HNRNPCL1 (heterogeneous nuclear ribonucleoprotein C like 1)
- HNRNPCL2 (heterogeneous nuclear ribonucleoprotein C like 2)
- HNRNPCL4 (heterogeneous nuclear ribonucleoprotein C like 4)
- HNRNPUL1 (heterogeneous nuclear ribonucleoprotein U like 1)
- IGF2 (insulin like growth factor 2)
- IRAK1 (interleukin 1 receptor associated kinase 1)
- IRF5 (interferon regulatory factor 5)
- IRF7 (interferon regulatory factor 7)
- JUN (Jun proto-oncogene, AP-1 transcription factor subunit)
- JUP (junction plakoglobin)
- KCNH1 (potassium voltage-gated channel subfamily H member 1)
- LAMA2 (laminin subunit alpha 2)
- LEPR (leptin receptor)
- LMNA (lamin A/C)
- LMO4 (LIM domain only 4)
- MAN2B1 (mannosidase alpha class 2B member 1)
- MAP3K5 (mitogen-activated protein kinase kinase kinase 5)
- MCM3 (minichromosome maintenance complex component 3)
- MECP2 (methyl-CpG binding protein 2)
- MED1 (mediator complex subunit 1)
- MED12 (mediator complex subunit 12)
- MMP2 (matrix metallopeptidase 2)
- MNDA (myeloid cell nuclear differentiation antigen)
- MORF4L2 (mortality factor 4 like 2)
- MSX2 (msh homeobox 2)
- MTA2 (metastasis associated 1 family member 2)
- MUC1 (mucin 1, cell surface associated)
- MYD88 (MYD88 innate immune signal transduction adaptor)
- MYO1C (myosin IC)
- NEK4 (NIMA related kinase 4)
- NEUROD1 (neuronal differentiation 1)
- NFE2L2 (NFE2 like bZIP transcription factor 2)
- NFKB2 (nuclear factor kappa B subunit 2)
- NFYC (nuclear transcription factor Y subunit gamma)
- NME1-NME2 (NME1-NME2 readthrough)
- NME2 (NME/NM23 nucleoside diphosphate kinase 2)
- NME2P1 (NME2 pseudogene 1)
- NR1H2 (nuclear receptor subfamily 1 group H member 2)
- NR5A2 (nuclear receptor subfamily 5 group A member 2)
- NSD3 (nuclear receptor binding SET domain protein 3)
- NUCLEOLIN (nucleolin multifunctional protein)
- NUP85 (nucleoporin 85)
- OLFM1 (olfactomedin 1)
- OTUD7B (OTU deubiquitinase 7B)
- OVOL1 (ovo like transcriptional repressor 1)
- PARP10 (poly(ADP-ribose) polymerase family member 10)
- PBX1 (PBX homeobox 1)
- PCSK1 (proprotein convertase subtilisin/kexin type 1)
- PGD (phosphogluconate dehydrogenase)
- PIEZO1 (piezo type mechanosensitive ion channel component 1 (Er blood group))
- PIM1 (Pim-1 proto-oncogene, serine/threonine kinase)
- PINK1 (PTEN induced kinase 1)
- PIWIL2 (piwi like RNA-mediated gene silencing 2)
- PPRC1 (PPARG related coactivator 1)
- PRKAR1A (protein kinase cAMP-dependent type I regulatory subunit alpha)
- PRKRA (protein activator of interferon induced protein kinase EIF2AK2)
- PRLR (prolactin receptor)
- PRRX1 (paired related homeobox 1)
- PSMD2 (proteasome 26S subunit ubiquitin receptor, non-ATPase 2)
- PSMD3 (proteasome 26S subunit, non-ATPase 3)
- PTPN22 (protein tyrosine phosphatase non-receptor type 22)
- PYHIN1 (pyrin and HIN domain family member 1)
- RAB27A (RAB27A, member RAS oncogene family)
- RAB2A (RAB2A, member RAS oncogene family)
- RAB6A (RAB6A, member RAS oncogene family)
- RAB6C (RAB6C, member RAS oncogene family)
- RAB6D (RAB6D, member RAS oncogene family)
- RBM14 (RNA binding motif protein 14)
- RBM14-RBM4 (RBM14-RBM4 readthrough)
- RBM15B (RNA binding motif protein 15B)
- RELA (RELA proto-oncogene, NF-kB subunit)
- RNF144A (ring finger protein 144A)
- RNF40 (ring finger protein 40)
- RPS23 (ribosomal protein S23)
- RUNX1 (RUNX family transcription factor 1)
- RUVBL2 (RuvB like AAA ATPase 2)
- S1PR3 (sphingosine-1-phosphate receptor 3)
- SAFB (scaffold attachment factor B)
- SCRT2 (scratch family transcriptional repressor 2)
- SDF2 (stromal cell derived factor 2)
- SEMA3E (semaphorin 3E)
- SETD7 (SET domain containing 7, histone lysine methyltransferase)
- SFRP5 (secreted frizzled related protein 5)
- SHROOM3 (shroom family member 3)
- SIGMAR1 (sigma receptor chaperone 1)
- SKP1 (S-phase kinase associated protein 1)
- SLC12A7 (solute carrier family 12 member 7)
- SLC9A1 (solute carrier family 9 member A1)
- SMAD6 (SMAD family member 6)
- SMARCB1 (SWI/SNF related BAF chromatin remodeling complex subunit B1)
- SMARCC1 (SWI/SNF related BAF chromatin remodeling complex subunit C1)
- SMG5 (SMG5 nonsense mediated mRNA decay factor)
- SMO (smoothened, frizzled class receptor)
- SNCA (synuclein alpha)
- SNX6 (sorting nexin 6)
- SOD2 (superoxide dismutase 2)
- SPPL3 (signal peptide peptidase like 3)
- SRCAP (Snf2 related CREBBP activator protein)
- SRPK1 (SRSF protein kinase 1)
- SRSF9 (serine and arginine rich splicing factor 9)
- SSB (small RNA binding exonuclease protection factor La)
- SSU72 (SSU72 homolog, RNA polymerase II CTD phosphatase)
- SUPT4H1 (SPT4 homolog, DSIF elongation factor subunit)
- TADA3 (transcriptional adaptor 3)
- TAGLN3 (transgelin 3)
- TBL1X (transducin beta like 1 X-linked)
- TBL1Y (transducin beta like 1 Y-linked)
- TCF3 (transcription factor 3)
- TCIRG1 (T cell immune regulator 1, ATPase H+ transporting V0 subunit a3)
- TFE3 (transcription factor binding to IGHM enhancer 3)
- TGIF1 (TGFB induced factor homeobox 1)
- TGIF2 (TGFB induced factor homeobox 2)
- THOC5 (THO complex subunit 5)
- THUMPD3 (THUMP domain 3 tRNA guanosine methyltransferase)
- TICAM1 (TIR domain containing adaptor molecule 1)
- TMEM203 (transmembrane protein 203)
- TNIP1 (TNFAIP3 interacting protein 1)
- TRADD (TNFRSF1A associated via death domain)
- TRAF7 (TNF receptor associated factor 7)
- TRIM25 (tripartite motif containing 25)
- TRIM26 (tripartite motif containing 26)
- TRIM32 (tripartite motif containing 32)
- TRIM9 (tripartite motif containing 9)
- TRPV4 (transient receptor potential cation channel subfamily V member 4)
- UBA7 (ubiquitin like modifier activating enzyme 7)
- UBAP2 (ubiquitin associated protein 2)
- USP16 (ubiquitin specific peptidase 16)
- VPS72 (vacuolar protein sorting 72 homolog)
- WDR1 (WD repeat domain 1)
- WDR5 (WD repeat domain 5)
- WWC1 (WW and C2 domain containing 1)
- YDJC (YdjC chitooligosaccharide deacetylase homolog)
- YWHAQ (tyrosine 3-monooxygenase/tryptophan 5-monooxygenase activation protein theta)
- ZMIZ2 (zinc finger MIZ-type containing 2)
- ZNF207 (zinc finger protein 207)
- ZNF593 (zinc finger protein 593)
- ZNF667 (zinc finger protein 667)
- ZNF704 (zinc finger protein 704)
- ZP1 (zona pellucida glycoprotein 1)
